Set: PMC6202076 F0
Species: Homo sapiens
Database: Enrichr library PFOCR Pathways 2023
Study: PMC6202076
Set type: genes read from a pathway figure of a published paper
Resource: https://pfocr.wikipathways.org/

Genes (9):
AKT1, MYC, NFKBIA, CDK2, RELA, NFKB1, CREBBP, TP53, EP300
